# glycolipid floppase activity

Organism: Macaca mulatta
Source: Gene Ontology annotations
Aspect: molecular function
Evidence codes: IEA electronic annotation

Catalysis of the movement of a glycolipid from the cytosolic to the exoplasmic leaflet of a membrane, using energy from the hydrolysis of ATP.

Genes annotated directly (1):
- RFT1 (RFT1 glycolipid translocator homolog): enables, IEA

Identifier: GO:0034202
Synonyms: glycolipid floppase activity (cytosolic to exoplasmic leaflet)
Parent terms: is a floppase activity
